Regulator (lncRNA or gene): SAMD12-AS2 (sterile alpha motif domain containing 12)
Species: Homo sapiens
Database: LncTarD

Targets, other relation (1):
- TP53 (tumor protein p53): Hepatocellular carcinoma, protein stability, cell proliferation(+);cell growth(+); PMID 34869051
